Organism: Mus musculus
Source: Rat Genome Database disease ontology annotations
Evidence codes: IAGP association of genotype and phenotype; ISO sequence orthology

Genes annotated directly (4):
- Krt6b (keratin 6B): ISO from CTD
- Krt16 (keratin 16): IAGP from MouseDO; ISO from CTD
- Krt17 (keratin 17): ISO from CTD
- Krt6a (keratin 6A): ISO from CTD; ISO from ClinVar PMID:25741868

Disease: pachyonychia congenita
A syndrome that is characterized by hypertrophic nails and hyperkeratosis of the hands and feet and has material basis in gene mutations that result in changes in keratin.
Identifier: DOID:0050449
Synonyms: congenital pachyonychia; congenital pachyonychias; pachyonychia congenita syndrome; PC-K6A
Parent terms: is a autosomal dominant disease; is a ectodermal dysplasia; is a nail disease
Child terms with annotated genes: steatocystoma multiplex (1); Pachyonychia Congenita 3 (1); Pachyonychia Congenita 2 (1); Pachyonychia Congenita 4 (1); Pachyonychia Congenita 1 (1)
